Organism: Rattus norvegicus
Source: Gene Ontology annotations
Aspect: molecular function
Evidence codes: IBA biological aspect of ancestor; IDA direct assay; IEA electronic annotation; ISO sequence orthology; ISS sequence or structural similarity

Genes annotated directly (9):
- Lcat (lecithin cholesterol acyltransferase): enables, IEA; ISO
- Lipe (lipase E, hormone sensitive type): enables, IDA PMID:10694408; IDA PMID:9162045; IBA; IEA; 1 more
- Ldah (lipid droplet associated hydrolase): enables, IEA; ISS; ISO
- Lipa (lipase A, lysosomal acid type): enables, IDA PMID:10419291; IEA; IBA; ISO
- Cel (carboxyl ester lipase): enables, IDA PMID:1999399; IDA PMID:2688744; IEA; ISS; 2 more
- Lipj (lipase family member J): enables, IEA; IBA
- Nceh1 (neutral cholesterol ester hydrolase 1): enables, IEA
- Ces1d (carboxylesterase 1D): enables, ISS; ISO
- Lipo1 (lipase, member O1): enables, IBA

GO term: sterol ester esterase activity
Catalysis of the reaction: a sterol ester + H2O = a fatty acid + a sterol + H+.
Identifier: GO:0004771
Synonyms: sterol esterase activity
Parent terms: is a lipase activity; is a carboxylic ester hydrolase activity
